Organism: Homo sapiens
Source: miEAA, SM2miR mature

microRNAs (1):
- hsa-miR-27b-3p

microRNA set: (6)-gingerol (6G)
